prnp
Homo sapiens, Harmonizome dataset GeneRIF Biological Term Annotations

prion protein. The protein encoded by this gene is a membrane glycosylphosphatidylinositol-anchored glycoprotein that tends to aggregate into rod-like structures. The encoded protein contains a highly unstable region of five tandem octapeptide repeats. This gene is found on chromosome 20, approximately 20 kbp upstream of a gene which encodes a biochemically and structurally similar protein to the one encoded by this gene. Mutations in the repeat region as well as elsewhere in this gene have been associated with Creutzfeldt-Jakob disease, fatal familial insomnia, Gerstmann-Straussler disease, Huntington disease-like 1, and kuru. An overlapping open reading frame has been found for this gene that encodes a smaller, structurally unrelated protein, AltPrp. Alternative splicing results in multiple transcript variants. [provided by RefSeq, Nov 2014] (NCBI Entrez Gene Database, 5621)

Set type: biological term
Association: gene-biological term associations from literature-supported statements describing functions of genes
Measurement: association by literature curation

Genes (11):
- APOE (apolipoprotein E)
- APP (amyloid beta precursor protein)
- ATP6V0A1 (ATPase H+ transporting V0 subunit a1)
- BECN1 (beclin 1)
- CYP46A1 (cytochrome P450 family 46 subfamily A member 1)
- FOXO3 (forkhead box O3)
- FOXP2 (forkhead box P2)
- FYN (FYN proto-oncogene, Src family tyrosine kinase)
- POLR2F (RNA polymerase II, I and III subunit F)
- PRND (prion like protein doppel)
- PRNP (prion protein (Kanno blood group))
